# bulbus cordis cardiac muscle

Organism: Mus musculus
Source: Alliance of Genome Resources curated wild-type expression
Aspect: anatomical structure

Genes expressed here (4):
- Cav3 (caveolin 3): (TS18, RNA in situ) PMID:10835421
- Fgf9 (fibroblast growth factor 9): (TS17, RNA in situ) PMID:10474167
- Mtus1 (mitochondrial tumor suppressor 1): (TS13, RNA in situ) PMID:24288149; (TS15, RNA in situ) PMID:24288149
- Nkx2-5 (NK2 homeobox 5): (TS13, RNA in situ) PMID:27026076

Further genes annotated to more specific terms (5):
Cripto, Gata4, Tnnc1, Smpx, Pitx2

Identifier: EMAPA:36488
Parent terms: part of bulbus cordis; part of cardiac muscle tissue
Child terms with annotated genes: bulbus cordis caudal half cardiac muscle (4); bulbus cordis rostral half cardiac muscle (4)
